Organism: Homo sapiens
Source: Harmonizome dataset TISSUES Curated Tissue Protein Expression Evidence Scores
Set type: tissue
Association: protein-tissue associations by integrating evidence from manual literature curation
Measurement: association by literature curation

Genes (214):
ITGA10, TPR, SP7, COMP, TSPAN31, ATP5F1C, TGIF1, SS18, USP6, HTRA1, SSX3, CD47, NR3C1, EPYC, GJC2, PISD, FN1, HAPLN1, FOXF1, CCT7, PAMR1, LIN7C, QSOX1, CHI3L1, MCL1,
ASPN, SLC44A1, TMEM91, TXN2, MDM2, FSD1, ALPL, CRTAC1, STRBP, GOSR2, SYVN1, MCTS1, NGEF, TNC, SPDL1, CUL9, SCARB1, AJAP1, SLC2A3, HELQ, CALM2, COL11A2P1, SH3BGR, FOXD4, NFATC4,
GPR162, COL24A1, RB1CC1, P3H2, POM121C, HSPG2, ITM2C, RPP30, ANXA2, SSX2B, RAP1B, LARP6, SSX1, RBMX, SCYL2, FGFRL1, GPSM1, ZNF695, CALM3, ALDH1L2, ACAN, CILP, CCL7, COL27A1, SERPINB4,
FOXO3, CCN2, RAPH1, ACOT12, MMP9, MKLN1, SH3D19, TMEM119, COL19A1, IGFBP5, VEGFB, ZNF12, UCK2, GREM1, ACTR1A, PKM, RBM14, ATP6V1G2, ZNF628, FARP1, SERPINH1, PRPS2, CD44, CEP295, GDF15,
PSMD2, PRRT3, BHLHE40, LAMC2, ZSCAN30, NPTX1, FEM1C, CDC123, HDLBP, ZNF429, CHI3L2, ZBED8, CCDC80, NTRK1, ARHGAP1, DEPDC1, AARS1, UBE2D2, UBR7, DDX24, PXDN, PPP2R3C, MATN3, USP38, HESX1,
TGM3, APOBEC1, CDCA2, CYB5D2, CNOT1, COL9A2, AQP1, IGFBP4, TPM3, RBM4, ZFP37, XYLT2, NRAS, PLD1, FAM13A, SLC25A25, PTK2, XPO5, GDF5, RILPL1, SLC2A1, B4GALT2, POM121, AHCYL1, NEUROD1,
STC1, CLEC3A, HAUS3, HOXB5, ZNF511, COL11A2, ZNF211, CALM1, CDH11, ARSJ, FOXO1, ALKBH1, COL22A1, NOS2, PRMT2, ADAM17, ARHGAP24, DKK1, VIM, RBMXL1, HNRNPC, RNF41, NR1H2, GALNT16, YIPF2,
CUL4B, TRIM5, CXCL6, SYTL3, TGS1, SERPINB6, PDZD11, CCL8, BCL2L2, CD109, HSPA5, RADX, DNAJC2, BBS9, TTC19, COL9A3, STC2, ATAD3B, SLC2A9, UBE2D3, ARL5B, CCT8, KTN1, SSX2, TCEA3,
NGRN, ETFA, CNMD, ZFYVE28, SERPINB3, PDCD6IP, NEDD8, ELOVL5, ETAA1, PAPSS2, TTN, LUM, IGFBP6, MCM3

Gene set: cartilage
A specialized, fibrous connective tissue, forming most of the temporary skeleton of the embryo, providing a model in which most of the bones develop, and constituting an important part of the growth mechanism of the organism. It exists in several types, the most important of which are hyaline cartilage, elastic cartilage, and fibrocartilage. Also used as a general term to designate a mass of such tissue in a particular site in the body. (BRENDA Tissue and Enzyme Source Ontology, BTO_0000206)
